Dactylococcopsis salina PCC 8305: curated Gene Ontology annotations
Source: UniProt-GOA
Evidence codes: EXP inferred from experiment; IDA direct assay

gas vesicle (cellular component, GO:0031411)
- Dacsa_1386 (35 kDa gas vesicle protein): located in, IDA PMID:1527496
- Dacsa_1380 (17 kDa gas vesicle protein): located in, IDA PMID:1527496

gas vesicle shell (cellular component, GO:0033172)
- Dacsa_1386: located in, EXP PMID:1527496
